PMC7672319-mmc2.xlsx-Stemness MSigDB62sel gmx-KORKOLA SEMINOMA UP
Homo sapiens, Enrichr library Rummagene signatures

Study: PMC7672319
Set type: gene sets mined from supplementary tables of open-access papers
Resource: https://rummagene.com/

Labelled up (47):
AK4 AK4P3 ARHGDIB ATN1 CCND2 CD27 CD9 COPS7A CREBL2 DERA DPPA3 EMG1 ENO2 ERC1 FGD4 GABARAPL1 GABARAPL3 GAPDH GNB3 GOLT1B GPRC5A ITFG2 KLRG1 LDHB LRP6
NANOG NANOGP1 NANOGP8 NDUFA9 NOP2 PHB2 PHC1 PLBD1 PTPN6 RECQL RESF1 RHNO1 SINHCAF SLC2A14 SLC2A3 SPSB2 TEAD4 TIGAR TPI1 TSPAN9 TULP3 VAMP1
